Curated gene-disease associations, DisGeNET
Organism: Homo sapiens
Each line gives the genes, then the name.

MT2A, PLA2G2A -> Recurrent depressive disorder
IL1RN -> Recurrent fevers
SYNE1 -> Recurrent major depressive episodes
NKX2-1, CDCA7, RSPH4A -> Recurrent respiratory infections
NFKB1, IKZF1 -> Recurrent sinopulmonary infections
TP63 -> Red, cracking, peeling skin at birth
RSPH4A -> Reduced exercise tolerance
BICD2 -> Reduced fetal movement
FHL1 -> Reducing-body myopathy
CYP27A1 -> Reflex Epilepsy, Photosensitive
RASGRF1, GJD2, ACTC1 -> Refractive Errors
TET2 -> Refractory anaemia with excess blasts
SF3B1, TET2 -> Refractory anemia with ringed sideroblasts
TNF, TET2 -> Refractory anemias
PHYH, PEX7 -> Refsum Disease
PEX7 -> Refsum Disease, Adult, 2
PEX7, PHYH -> Refsum Disease, Phytanoyl-CoA Hydroxylase Deficiency
HPGD -> Reginato Schiapachasse syndrome
AR -> Reifenstein Syndrome
TGFBI -> Reis-Bucklers' corneal dystrophy
IL1RN -> Relapsing Fever
EXOC3L2 -> Renal Cell Dysplasia
DSTYK -> Renal Hypodysplasia, Nonsyndromic, 1
ATP6V1B1 -> Renal Tubular Acidosis, Distal, with Progressive Nerve Deafness
SLC4A4 -> Renal Tubular Acidosis, Proximal, With Ocular Abnormalities And Mental Retardation
SLC4A4, SLC4A1 -> Renal Tubular Acidosis, Type II
SLC22A5, CACNA1C -> Renal carnitine transport defect
FH -> Renal cell carcinoma, solitary papillary type 2 (about 20% of patients)
BAP1 -> Renal cell carcinoma, usually clear cell type
HNF1B, HNF4A -> Renal cysts and diabetes syndrome
EXOC3L2 -> Renal dysplasia
MKS1 -> Renal fibrosis
VHL -> Renal hemangioblastoma
NPHP3, CEP55 -> Renal hepatic pancreatic dysplasia Dandy Walker cyst
NPPA, AGT, MYH9 -> Renal hypertension
DSTYK -> Renal hypodysplasia
SLC22A12, SLC2A9 -> Renal hypouricemia
CA2 -> Renal tubular acidosis, distal, type 3
PQBP1 -> Renpenning syndrome 1
CSF2, IL2 -> Residual Cancer
